GO term: mitotic spindle midzone
Species: Candida dubliniensis CD36
Database: Gene Ontology annotations
Description: The area in the center of the anaphase spindle consisting of microtubules, microtubule bundling factors and kinesin motors where the spindle microtubules from opposite poles overlap in an antiparallel manner.
Identifier: GO:1990023
Parent terms: is a spindle midzone; part of mitotic spindle
Aspect: cellular component
Evidence codes: IEA electronic annotation

Genes annotated directly: located in, IEA (12):
BMH1 CD36_02090 CD36_10560 CD36_72430 CDC14 CDC28 CDC48 CDC5 CLB2 CLB4 IPL1 RPN8
